regulation of synaptic vesicle exocytosis (GO:2000300)
Danio rerio, FishEnrichr library GO Biological Process GeneRIF Predicted zscore

Set type: genes predicted for the term from their co-expression with genes already linked to it

Genes (77):
- epha4a (eph receptor A4a)
- cacng2a (calcium voltage-gated channel auxiliary subunit gamma 2a)
- ppp3ca (protein phosphatase 3, catalytic subunit, alpha isozyme)
- ntrk3a (neurotrophic tyrosine kinase, receptor, type 3a)
- asic1a (acid sensing ion channel subunit 1a)
- robo2 (roundabout, axon guidance receptor, homolog 2 (Drosophila))
- mstna (myostatin a)
- appb (amyloid beta precursor protein b)
- dclk2a (doublecortin like kinase 2a)
- wnk1b (WNK lysine deficient protein kinase 1b)
- vamp2 (vesicle-associated membrane protein 2)
- lurap1 (leucine rich adaptor protein 1)
- chd5 (chromodomain helicase DNA binding protein 5)
- npy (neuropeptide Y)
- thrb (thyroid hormone receptor beta)
- cntn1b (contactin 1b)
- c1qtnf4 (C1q and TNF related 4)
- slc6a5 (solute carrier family 6 member 5)
- pgk1 (phosphoglycerate kinase 1)
- cacna1da (calcium voltage-gated channel subunit alpha1 Da)
- ccdc136b (coiled-coil domain containing 136b)
- arnt2 (aryl hydrocarbon receptor nuclear translocator 2)
- fabp7a (fatty acid binding protein 7, brain, a)
- dmxl2 (Dmx like 2)
- slc17a7a (solute carrier family 17 member 7a)
- camk1db (calcium/calmodulin dependent protein kinase IDb)
- appa (amyloid beta precursor protein a)
- synj1 (synaptojanin 1)
- chn1 (chimerin 1)
- macf1a (microtubule actin crosslinking factor 1a)
- clstn1 (calsyntenin 1)
- atp6v1aa (ATPase H+ transporting V1 subunit Aa)
- arhgap1 (Rho GTPase activating protein 1)
- crhb (corticotropin releasing hormone b)
- camk1da (calcium/calmodulin dependent protein kinase IDa)
- rac3b (Rac family small GTPase 3b)
- pank2 (pantothenate kinase 2)
- fez1 (fasciculation and elongation protein zeta 1 (zygin I))
- kif1b (kinesin family member 1B)
- cacna1ab (calcium voltage-gated channel subunit alpha1 Ab)
- kif5aa (kinesin family member 5A, a)
- slc4a4a (solute carrier family 4 member 4a)
- sptan1 (spectrin alpha, non-erythrocytic 1)
- kif3a (kinesin family member 3A)
- diras1a (DIRAS family GTPase 1a)
- mapk8ip3 (mitogen-activated protein kinase 8 interacting protein 3)
- fus (FUS DNA/RNA binding protein)
- cacna1aa (calcium voltage-gated channel subunit alpha1 Aa)
- scn8aa (sodium channel, voltage gated, type VIII, alpha subunit a)
- cdk5r1b (cyclin dependent kinase 5, regulatory subunit 1b (p35))
- ndrg4 (NDRG family member 4)
- kidins220b (kinase D interacting substrate 220b)
- gja1b (gap junction protein alpha 1b)
- mlc1 (modulator of VRAC current 1)
- glra1 (glycine receptor, alpha 1)
- gabrb2a (gamma-aminobutyric acid type A receptor subunit beta2a)
- mtbl (metallothionein-B-like)
- cplx2a (complexin 2a)
- shox (shox homeobox)
- snap25a (synaptosome associated protein 25a)
- s100b (S100 calcium binding protein, beta (neural))
- en2a (engrailed homeobox 2a)
- camk2g1 (calcium/calmodulin dependent protein kinase II gamma 1)
- elavl4 (ELAV like RNA binding protein 4)
- dkk3a (dickkopf WNT signaling pathway inhibitor 3a)
- maptb (microtubule-associated protein tau b)
- atp6v0cb (ATPase H+ transporting V0 subunit cb)
- apc (APC regulator of WNT signaling pathway)
- olfm1a (olfactomedin 1a)
- nsfa (N-ethylmaleimide-sensitive factor a)
- map1b (microtubule-associated protein 1B)
- atp6v1b2b (ATPase H+ transporting V1 subunit B2b)
- pvalb7 (parvalbumin 7)
- pth2 (parathyroid hormone 2)
- zbtb4 (zinc finger and BTB domain containing 4)
- slc1a2b (solute carrier family 1 member 2b)
- stmn4 (stathmin-like 4)
